microRNA set: MSANTD3-TMEFF1
Species: Homo sapiens
Database: miEAA, miRTarBase mature

microRNAs (6):
- hsa-miR-1250-3p
- hsa-miR-302b-5p
- hsa-miR-302d-5p
- hsa-miR-495-3p
- hsa-miR-548c-3p
- hsa-miR-5688
